Organism: Danio rerio
Source: Gene Ontology annotations
Aspect: biological process
Evidence codes: IBA biological aspect of ancestor; IEA electronic annotation; ISS sequence or structural similarity

Genes annotated directly (1):
- sptssb (serine palmitoyltransferase, small subunit B): acts upstream of or within, ISS

Genes annotated directly: involved in, IBA (6):
elovl1b hacd1 hacd4 elovl8b elovl6 hacd3

Genes annotated directly: involved in, IEA (4):
- b3gnt5a (UDP-GlcNAc:betaGal beta-1,3-N-acetylglucosaminyltransferase 5a)
- b3gnt5b (UDP-GlcNAc:betaGal beta-1,3-N-acetylglucosaminyltransferase 5b)
- degs2
- kdsr (3-ketodihydrosphingosine reductase)

Further genes annotated to more specific terms (29):
- acer2 (alkaline ceramidase 2)
- acer3 (alkaline ceramidase 3)
- agk (acylglycerol kinase)
- asah2 (N-acylsphingosine amidohydrolase 2)
- b4galnt1b (beta-1,4-N-acetyl-galactosaminyltransferase 1b)
- b4galt5 (beta-1,4-galactosyltransferase 5)
- cers1 (ceramide synthase 1)
- cers2b (ceramide synthase 2b)
- cers3a (ceramide synthase 3a)
- cers3b (ceramide synthase 3b)
- cers4a (ceramide synthase 4a)
- cers4b (ceramide synthase 4b)
- cers6 (ceramide synthase 6)
- fa2h (fatty acid 2-hydroxylase)
- gal3st1b (galactose-3-O-sulfotransferase 1b)
- samd8a (sterile alpha motif domain containing 8a)
- samd8b (sterile alpha motif domain containing 8b)
- sgms2a (sphingomyelin synthase 2a)
- smpd1 (sphingomyelin phosphodiesterase 1)
- smpd2a (sphingomyelin phosphodiesterase 2a)
- smpd2b (sphingomyelin phosphodiesterase 2b)
- smpd4 (sphingomyelin phosphodiesterase 4)
- smpd5 (sphingomyelin phosphodiesterase 5)
- sptssa (serine palmitoyltransferase, small subunit A)
- st3gal1l (ST3 beta-galactoside alpha-2,3-sialyltransferase 1, like)
- st3gal2 (ST3 beta-galactoside alpha-2,3-sialyltransferase 2)
- st6galnac5a (ST6 (alpha-N-acetyl-neuraminyl-2,3-beta-galactosyl-1,3)-N-acetylgalactosaminide alpha-2,6-sialyltransferase 5a)
- st6galnac5b (ST6 (alpha-N-acetyl-neuraminyl-2,3-beta-galactosyl-1,3)-N-acetylgalactosaminide alpha-2,6-sialyltransferase 5b)
- tlcd3ba (TLC domain containing 3Ba)

GO term: sphingolipid biosynthetic process
The chemical reactions and pathways resulting in the formation of sphingolipids, any of a class of lipids containing the long-chain amine diol sphingosine or a closely related base (a sphingoid).
Identifier: GO:0030148
Synonyms: sphingolipid anabolism; sphingolipid biosynthesis; sphingolipid formation; sphingolipid synthesis
Parent terms: is a sphingolipid metabolic process; is a lipid biosynthetic process
Child terms with annotated genes: sphingomyelin biosynthetic process (2); glycosphingolipid biosynthetic process (7); ceramide biosynthetic process (29); sphingoid biosynthetic process (4)
